Gene list: Metaphyseal Chondrodysplasia
Species: Homo sapiens
Database: Harmonizome dataset DisGeNET Gene-Disease Associations
Description: An abnormality of skeletal development characterized by a disturbance of the metaphysis and its histological structure with relatively normal epiphyses and vertebrae. (Human Phenotype Ontology, HP_0005871)
Link: https://www.disgenet.org/browser/0/1/0/C0265289
Set type: disease
Association: gene-disease associations curated from genetic association studies
Measurement: genetic association by data aggregation from genome-wide association and other genetic association studies

Genes (27):
ABCC1 AIFM1 ATF6 CCND1 COL10A1 CWC27 DNAJC21 FBN1 FGFR3 GPX4 HDAC6 MANF MARCKSL1 MLYCD MMP13 MUC1 NT5DC1 PTH PTH1R PTHLH RNASEH1 SBDS SIK2 SIK3 SRP54
WLS XBP1
